# atrial fibrillation

Organism: Mus musculus
Source: Rat Genome Database disease ontology annotations
Evidence codes: IAGP association of genotype and phenotype; IEP expression pattern; IMP mutant phenotype; ISO sequence orthology

A heart conduction disease that is characterized by uncoordinated electrical activity in the heart's upper chambers (the atria), which causes the heartbeat to become fast and irregular and has symptoms palpitations, weakness, fatigue, lightheadedness, dizziness, confusion, shortness of breath and chest pain.

Genes annotated directly (207):
- 4930522H14Rik: ISO from CTD PMID:29892015
- Ace: ISO from CTD PMID:15331425 | susceptibility, ISO PMID:19648063; ISO PMID:23170137
- Agbl4: ISO from CTD PMID:29892015
- Ager: ISO PMID:21652096
- Agt: ISO PMID:18239384; ISO from CTD PMID:33746155
- Agtr1a: ISO PMID:20080265
- Agxt2: ISO PMID:26984639
- Akap6: ISO from CTD PMID:29892015
- Ank2: IMP PMID:21859974 | onset, ISO PMID:21859974
- Aopep: ISO from CTD PMID:22544366
- Apln: ISO PMID:16278229
- Arhgap10: ISO from CTD PMID:29892015
- Armh3: ISO from CTD PMID:29892015
- Arnt2 (aryl hydrocarbon receptor nuclear translocator 2): ISO from CTD PMID:30061737
- Asah1: ISO from CTD PMID:29892015
- Ash1l: ISO from ClinVar PMID:25741868
- Atxn1: ISO from CTD PMID:29892015
- Bag3: ISO from ClinVar PMID:24033266
- Best3 (bestrophin 3): ISO from CTD PMID:29892015
- Calu: ISO from CTD PMID:30061737
- Camk2d: ISO from CTD PMID:29892015
- Cand2: ISO from CTD PMID:29892015
- Casq2: ISO from CTD PMID:29892015
- Casz1 (castor zinc finger 1): ISO from CTD PMID:29892015
- Cav1: ISO from CTD PMID:20062060
- Cav2: ISO from CTD PMID:20062060
- Cd36: disease progression, ISO PMID:21195211
- Cd40 (CD40 antigen): treatment, ISO PMID:17392495
- Cdk6 (cyclin dependent kinase 6): ISO from CTD PMID:29892015
- Cdkn1a: ISO PMID:16043935; ISO from CTD PMID:29892015
- Cep68: ISO from CTD PMID:29892015
- Cfl2: ISO from CTD PMID:30061737
- Cga: ISO from CTD PMID:30061737
- Cog5: ISO from CTD PMID:29892015
- Col7a1 (collagen, type VII, alpha 1): ISO from ClinVar
- Corin: ISO from ClinVar PMID:25741868
- Creb5: ISO from CTD PMID:29892015
- Crp: disease progression, ISO PMID:18811807; ISO PMID:19645035
- Cs: IEP PMID:35013064
- Csrp3: ISO from ClinVar PMID:12642359
- Cul4a: ISO from CTD PMID:29892015
- Cyp2c38 (cytochrome P450, family 2, subfamily c, polypeptide 38): ISO from CTD PMID:27356304
- Cyth1: ISO from CTD PMID:29892015
- Des (desmin): ISO from CTD PMID:20137276
- Dgkb: ISO from CTD PMID:29892015
- Dnah10: ISO from CTD PMID:29892015
- Dpf3: ISO from CTD PMID:29892015
- Edn1: ISO from CTD PMID:16762801 | severity, ISO PMID:22669310
- Ehmt1: ISO from ClinVar PMID:25741868
- Epha3 (Eph receptor A3): ISO from CTD PMID:29892015
- Erbb4: ISO from CTD PMID:29892015
- Esr2: ISO from CTD PMID:30061737
- Fbrsl1: ISO from CTD PMID:29892015
- Fbxo32: ISO from CTD PMID:29892015
- Fgf5: ISO from CTD PMID:30061737
- Fhod3 (formin homology 2 domain containing 3): ISO from ClinVar PMID:25741868
- Flnc (filamin C, gamma): ISO from ClinVar PMID:25741868
- Flt1: ISO PMID:20631454
- Frmd4b: ISO from CTD PMID:29892015
- Gata4 (GATA binding protein 4): ISO from CTD PMID:30061737
- Gata5: ISO PMID:23175127
- Gja1: ISO PMID:11527649; ISO PMID:12062341; ISO PMID:16953110 | susceptibility, IMP PMID:21239638
- Gja5: ISO PMID:11527649; ISO from ClinVar PMID:16790700; ISO PMID:16790700; 1 more
- Gnb4: ISO from CTD PMID:29892015
- Gopc: ISO from CTD PMID:29892015
- Gosr2: ISO from CTD PMID:29892015
- Gp6: ISO PMID:19190951
- Grik2: ISO from ClinVar
- Gsn: disease progression, IMP PMID:19669398
- Gtf2i: ISO from CTD PMID:29892015
- Gypc: ISO from CTD PMID:29892015
- H19 (H19, imprinted maternally expressed transcript): disease progression, ISO PMID:34887365
- Hand2: ISO from CTD PMID:28416822
- Hcn4: ISO from CTD PMID:22544366
- Herc1: ISO from CTD PMID:30061737
- Hgf (hepatocyte growth factor): ISO PMID:15008956
- Hif1a: ISO PMID:19211267
- Hip1r: ISO from CTD PMID:29892015
- Hsf2: ISO from CTD PMID:30061737
- Hspg2: ISO from CTD PMID:30061737
- Htr4: ISO from CTD PMID:7886817
- Igf1r: ISO from CTD PMID:29892015
- Il2: ISO PMID:17923414
- Irf2bpl: ISO from CTD PMID:30061737
- Isl1: ISO PMID:32771629
- Itgam: ISO PMID:26763077 | treatment, ISO PMID:28073885
- Kcna5: ISO from CTD PMID:19698954
- Kcnd3: ISO from CTD PMID:28416822
- Kcne1: ISO PMID:12228786
- Kcne2: ISO from CTD PMID:15368194; ISO PMID:15368194
- Kcnh2 (potassium voltage-gated channel, subfamily H (eag-related), member 2): ISO from ClinVar PMID:10973849; ISO from CTD PMID:29892015
- Kcnj2: ISO from ClinVar PMID:11371347; ISO PMID:23543060
- Kcnj5: ISO PMID:11693772; ISO from CTD PMID:29892015
- Kcnn2: ISO from CTD PMID:29892015
- Kcnn3: ISO from CTD PMID:20173747
- Kcnq1: ISO PMID:12522251; ISO from ClinVar PMID:16109388
- Kdm1b: ISO from CTD PMID:29892015
- Kif3c: ISO from CTD PMID:29892015
- Lhx3: ISO from CTD PMID:29892015
- Lmna (lamin A): ISO from ClinVar PMID:17377071
- Lrig1 (leucine-rich repeats and immunoglobulin-like domains 1): ISO from CTD PMID:29892015
- Lrmda: ISO from CTD PMID:29892015
- Lrrc10: ISO from CTD PMID:30061737
- Mapt: ISO from CTD PMID:29892015
- Mbd5: ISO from CTD PMID:29892015
- Mex3c: ISO from CTD PMID:29892015
- Mir29a (microRNA 29a): disease progression, ISO PMID:34887365
- Mir29b-1 (microRNA 29b-1): disease progression, ISO PMID:34887365
- Mir30b: ISO from CTD PMID:29892015
- Mmp1a: ISO PMID:19734590; ISO PMID:20935575
- Mmp1b: ISO PMID:19734590; ISO PMID:20935575
- Mmp2: ISO PMID:18194448
- Mmp3: ISO PMID:20935575
- Mmp9: ISO PMID:18194448; ISO PMID:19734590
- Mybpc3: ISO from ClinVar PMID:11499719
- Myh6: ISO from ClinVar PMID:25741868; ISO from CTD PMID:30061737
- Myh7: ISO from CTD PMID:29892015
- Myo18b: ISO from CTD PMID:29892015
- Myo1c: ISO from CTD PMID:30061737
- Myocd: ISO from CTD PMID:29892015
- Myot: ISO from CTD PMID:30061737
- Myoz1: ISO from CTD PMID:30061737
- Mypn: ISO from CTD PMID:30061737
- Naca: ISO from CTD PMID:29892015
- Nav2: ISO from CTD PMID:29892015
- Nebl: ISO from CTD PMID:28416822
- Neurl1a: ISO from CTD PMID:29892015
- Nkx2-5: ISO from CTD PMID:20062060; ISO from ClinVar PMID:25741868
- Nos3: ISO from CTD PMID:11761419
- Notch3: ISO from ClinVar PMID:22639698
- Nppb: ISO from CTD PMID:15864246
- Nr3c1: ISO from CTD PMID:30061737
- Nucks1: ISO from CTD PMID:29892015
- Opn1sw: ISO from CTD PMID:29892015
- P2rx7: ISO from CTD PMID:39855041
- Pak2: ISO from CTD PMID:29892015
- Phlda1: ISO from CTD PMID:30061737
- Phldb2: ISO from CTD PMID:29892015
- Pitx2: ISO from CTD PMID:30061737
- Pkp2 (plakophilin 2): ISO from ClinVar PMID:15489853; ISO from CTD PMID:29892015
- Pln: ISO from CTD PMID:30061737
- Ppbp: ISO PMID:2946878; ISO PMID:37294500
- Ppfia4: ISO from CTD PMID:28416822
- Ppp2r3a: ISO from CTD PMID:29892015
- Prrx1: ISO from CTD PMID:22544366
- Psmb7: ISO from CTD PMID:29892015
- Ptgir (prostaglandin I receptor (IP)): ISO PMID:28306170
- Pth: ISO PMID:23460043
- Ptk2: ISO from CTD PMID:29892015
- Rbm20: IAGP from MouseDO; ISO from CTD PMID:29892015
- Reep1: ISO from CTD PMID:30061737
- Reep3: ISO from CTD PMID:29892015
- Ren1: ISO PMID:21911268
- Robo1: ISO PMID:33236535
- Rpl3l: ISO from CTD PMID:30061737
- Rps2: ISO from CTD PMID:29892015
- Scmh1 (Scm polycomb group homolog 1): ISO from CTD PMID:29892015
- Scn10a: ISO from CTD PMID:20062060
- Scn5a: ISO from ClinVar PMID:15996170; ISO from CTD PMID:20062060
- Sele: ISO from CTD PMID:17890461
- Sgca (sarcoglycan, alpha (dystrophin-associated glycoprotein)): ISO from CTD PMID:30061737
- Sh3pxd2a: ISO from CTD PMID:28416822
- Sirt1: ISO from CTD PMID:29892015
- Slc27a6: ISO from CTD PMID:30061737
- Slc35f1 (solute carrier family 35, member F1): ISO from CTD PMID:29892015
- Slc9b1: ISO from CTD PMID:29892015
- Slit2: ISO PMID:33236535
- Slit3: ISO from CTD PMID:29892015
- Smad7: ISO from CTD PMID:29892015
- Snrnp27: ISO from CTD PMID:29892015
- Snta1: ISO from ClinVar PMID:18591664
- Sod1: ISO PMID:21954878
- Sorl1: ISO from CTD PMID:30061737
- Sox15 (SRY (sex determining region Y)-box 15): ISO from CTD PMID:30061737
- Sox5 (SRY (sex determining region Y)-box 5): ISO from CTD PMID:20062060
- Spats2l: ISO from CTD PMID:29892015
- Sspn: ISO from CTD PMID:29892015
- Sun1: ISO from CTD PMID:29892015
- Syne2: ISO from CTD PMID:22544366
- Synpo2l: ISO from CTD PMID:29892015
- Tbx5: ISO from CTD PMID:29892015
- Tfpi: ISO PMID:14610015
- Tgfb1: ISO PMID:33236535
- Thrb: ISO from CTD PMID:29892015
- Tlr2: ISO PMID:19167648
- Tnf (tumor necrosis factor): ISO PMID:19169931
- Tnfsf12: ISO from CTD PMID:30061737
- Trdn: ISO from ClinVar PMID:25741868
- Trim37 (tripartite motif-containing 37): ISO from ClinVar
- Ttn: ISO from ClinVar PMID:17576681; ISO from CTD PMID:29892015
- Tuba8: ISO from CTD PMID:29892015
- Ube4b: ISO from CTD PMID:29892015
- Usp3: ISO from CTD PMID:29892015
- Usp34: ISO from CTD PMID:30061737
- Ust: ISO from CTD PMID:29892015
- Vegfa: ISO PMID:20631454
- Vwf: ISO from CTD PMID:17890461 | treatment, ISO PMID:21497043
- Wdr1: ISO from CTD PMID:29892015
- Wipf1: ISO from CTD PMID:30061737
- Wnt3: ISO from CTD PMID:30061737
- Wnt8a: ISO from CTD PMID:22544366
- Xpo1: ISO from CTD PMID:29892015
- Xpo7 (exportin 7): ISO from CTD PMID:29892015
- Xxylt1: ISO from CTD PMID:29892015
- Zfhx3 (zinc finger homeobox 3): ISO from CTD PMID:19597491
- Zfp462: ISO from CTD PMID:29892015
- Zpbp2: ISO from CTD PMID:29892015

Shown not to apply (1):
- Cand2 : no association, ISO PMID:29459676

Further genes annotated to more specific terms (19):
Tcf21, Ctnna3, Alb, Ryr2, Nppa, Nkx2-6, Lama4, Scn2b, Scn4b, Gpx3, Mfap5, Scn1b, Scn3b, Il6, Serpine1, Nup155, Pkd1l1, Myl4, Abcc9

Identifier: DOID:0060224
Synonyms: A-fib; AFib; atrial fibrillations; auricular fibrillation; auricular fibrillations; persistent atrial fibrillation
Parent terms: is a heart conduction disease; is a Cardiac Arrhythmias
Child terms with annotated genes: familial atrial fibrillation (19); Paroxysmal Atrial Fibrillation (6); Postoperative Atrial Fibrillation (5)
